Organism: Schizosaccharomyces pombe
Source: PomBase single-locus phenotype annotations

Genes whose perturbation gives this phenotype (2):
- php4 (CCAAT-binding factor complex repressor Php4): php4delta (deletion, microscopy) PMID:42489909
- mmd1 (deoxyhypusine hydroxylase): mmd1delta (deletion, Other) PMID:14767070; mmd1-1 (amino_acid_mutation, Not assayed or wild type, Other) PMID:14767070

Phenotype: normal mitochondrial membrane potential
A physical cellular phenotype in which the mitochondrial membrane potential, i.e. the electric potential existing across the mitochondrial membrane, is normal (i.e. indistinguishable from wild type).
Identifier: FYPO:0006035
Synonyms: normal mitochondrial membrane polarization; normal mitochondrial membrane potential during vegetative growth
Parent terms: is a normal mitochondrion
